# negative regulation of wnt signaling pathway

Organism: Homo sapiens
Source: Harmonizome dataset GO Biological Process Annotations 2015
Set type: biological process

Any process that stops, prevents, or reduces the frequency, rate or extent of the Wnt signaling pathway. (Gene Ontology, GO_0030178)

Genes (182):
AMER1, AMER2, ANKRD6, APC, APC2, APCDD1, AXIN1, AXIN2, BARX1, BICC1, BMP2, CAV1, CBY1, CCND1, CDH1, CDH2, CER1, CHD8, CITED1, CTHRC1, CTNNBIP1, CTNND1, CUL3, CYLD, DAB2,
DAB2IP, DACT1, DACT3, DDIT3, DKK1, DKK2, DKK3, DKK4, DRAXIN, DVL1, DVL2, DVL3, EGR1, FGF9, FOXO1, FOXO3, FRZB, FUZ, FZD1, FZD6, G3BP1, GLI1, GLI3, GPC3, GRB10,
GREM1, GSC, GSK3A, GSK3B, HDAC2, HECW1, HIC1, HMGXB4, IFT80, INVS, ISL1, KLHL12, KREMEN2, LATS1, LATS2, LECT2, LEF1, LIMD1, LRP1, LRP4, LRP6, LZTS2, MAD2L2, MAPK14, MCC,
MDFI, MED12, MESP1, MLLT3, NKD1, NKD2, NKX2-5, NLK, NOG, NOTCH1, NPHP3, NPHP4, NXN, PFDN5, PRICKLE1, PSMA1, PSMA2, PSMA3, PSMA4, PSMA5, PSMA6, PSMA7, PSMA8, PSMB1, PSMB10,
PSMB11, PSMB2, PSMB3, PSMB4, PSMB5, PSMB6, PSMB7, PSMB8, PSMB9, PSMC1, PSMC2, PSMC3, PSMC4, PSMC5, PSMC6, PSMD1, PSMD10, PSMD11, PSMD12, PSMD13, PSMD14, PSMD2, PSMD3, PSMD4, PSMD5,
PSMD6, PSMD7, PSMD8, PSMD9, PSME1, PSME2, PSME3, PSME4, PSMF1, PTPRO, RACK1, RAPGEF1, RBX1, RNF43, ROR2, RPS27A, SCYL2, SDHAF2, SFRP1, SFRP2, SFRP4, SFRP5, SHH, SIAH2, SIX3,
SNAI2, SOST, SOSTDC1, SOX10, SOX17, SOX2, SOX9, STK3, STK4, TAX1BP3, TBX18, TCF7L2, TLE1, TLE2, TLE5, TRABD2A, TRABD2B, TSC2, TSKU, UBA52, UBB, UBC, WIF1, WNT11, WNT3A,
WNT4, WNT5A, WNT5B, WNT9A, WWOX, WWTR1, ZNRF3

Link: http://amigo.geneontology.org/amigo/term/GO:0030178
